# resistance to freezing

Organism: Schizosaccharomyces pombe
Source: PomBase single-locus phenotype annotations

A cell phenotype observed in the vegetative growth phase of the life cycle in which cells show decreased sensitivity to freezing.

Genes whose perturbation gives this phenotype (1):
- tps1 (alpha,alpha-trehalose-phosphate synthase (UDP-forming)): tps1+ (wild_type, Overexpression, cell growth assay) PMID:10223994

Identifier: FYPO:0001451
Synonyms: increased growth during cellular response to freezing; increased vegetative cell population growth during cellular response to freezing; resistance to freezing during vegetative growth; resistant to freezing
Parent terms: is a resistance to cold
